# Rippling muscle disease

Organism: Homo sapiens
Source: Orphanet rare diseases and associated genes

Rippling muscle disease is a rare, genetic, neuromuscular disorder characterized by muscle hyperirritability triggered by stretch, percussion or movement. Patients present wave-like, electrically-silent muscle contractions (rippling), muscle mounding, painful muscle stiffness and muscle hypertrophy, usually with elevated serum creatine kinase.

Associated genes (1):
- CAV3 (caveolin 3): disease-causing germline mutation(s), PMID:12557291 PMID:15668980

Identifier: ORPHA:97238
Parent terms: is a Non-dystrophic myopathy; is a Qualitative or quantitative defects of caveolin-3
